FOLR1 (Homo sapiens): relations recorded in curated interaction databases

FOLR1 interacts with ACTA1 (BioGRID) [PMID 34185411]; ACTB (BioGRID) [PMID 34185411]; ACTN4 (BioGRID) [PMID 34185411]; AGO2 (BioGRID) [PMID 19167051]; AHCY (IntAct) [PMID 28877994]; AHNAK (BioGRID) [PMID 34185411]; AHSG (BioGRID) [PMID 34185411]; AKR1C2 (BioGRID) [PMID 34185411]; ALDOA (BioGRID) [PMID 34185411]; ALYREF (BioGRID) [PMID 34185411]; ANLN (BioGRID) [PMID 31586073]; ANXA2 (BioGRID) [PMID 34185411]; ARF3 (BioGRID) [PMID 34185411]; ARF4 (BioGRID) [PMID 34185411]; ARGLU1 (BioGRID) [PMID 34185411]; ARL6IP4 (BioGRID) [PMID 34185411]; ATF1 (BioGRID) [PMID 34185411]; ATP5MG (BioGRID) [PMID 34185411]; CBX1 (IntAct/BioGRID) [PMID 20360068]; CCT2 (BioGRID) [PMID 34185411]; CCT4 (BioGRID) [PMID 34185411]; CCT5 (BioGRID) [PMID 34185411]; CCT6A (BioGRID) [PMID 34185411]; CCT8 (BioGRID) [PMID 34185411]; CDKN2A (BioGRID) [PMID 34185411].
FOLR1 interacts with CFL1 (BioGRID) [PMID 34185411]; CHMP4B (BioGRID) [PMID 31586073]; CNTNAP4 (BioGRID) [PMID 34185411]; CPSF6 (BioGRID) [PMID 34185411]; CSRP1 (BioGRID) [PMID 34185411]; CTTN (IntAct) [PMID 28877994]; CUL3 (IntAct/BioGRID) [PMID 21988832]; DCD (BioGRID) [PMID 34185411]; DDX46 (BioGRID) [PMID 34185411]; DDX5 (BioGRID) [PMID 34185411]; DNAH7 (IntAct) [PMID 20360068]; DNAJA1 (BioGRID) [PMID 34185411]; ECT2 (BioGRID) [PMID 31586073]; EEF1A1 (BioGRID) [PMID 34185411]; EEF1D (BioGRID) [PMID 34185411]; EEF1G (BioGRID) [PMID 34185411]; EEF2 (BioGRID) [PMID 34185411]; EIF4A1 (BioGRID) [PMID 34185411]; EIF5A2 (BioGRID) [PMID 34185411]; EMC1 (BioGRID) [PMID 27342126]; ERH (BioGRID) [PMID 34185411]; FAM133A (BioGRID) [PMID 34185411]; FANCD2 (BioGRID) [PMID 31180492]; FLNA (BioGRID) [PMID 34185411]; FUS (BioGRID) [PMID 34185411].
FOLR1 interacts with GAPDH (BioGRID) [PMID 34185411]; GPC1 (BioGRID) [PMID 34185411]; GPC3 (BioGRID) [PMID 33961781]; GPRIN1 (IntAct) [PMID 24350810]; GRN (BioGRID) [PMID 34185411]; GSR (BioGRID) [PMID 22939629]; H1-2 (BioGRID) [PMID 34185411]; H1-5 (BioGRID) [PMID 34185411]; H2AC20 (BioGRID) [PMID 34185411]; H2AZ2 (BioGRID) [PMID 34185411]; H2BC18 (BioGRID) [PMID 34185411]; H2BC21 (BioGRID) [PMID 34185411]; H3-3A (BioGRID) [PMID 34185411]; H3-3B (BioGRID) [PMID 34185411]; H4C1 (BioGRID) [PMID 34185411]; H4C11 (BioGRID) [PMID 34185411]; H4C12 (BioGRID) [PMID 34185411]; H4C13 (BioGRID) [PMID 34185411]; H4C14 (BioGRID) [PMID 34185411]; H4C15 (BioGRID) [PMID 34185411]; H4C16 (BioGRID) [PMID 34185411]; H4C2 (BioGRID) [PMID 34185411]; H4C3 (BioGRID) [PMID 34185411]; H4C4 (BioGRID) [PMID 34185411]; H4C5 (BioGRID) [PMID 34185411].
FOLR1 interacts with H4C6 (BioGRID) [PMID 34185411]; H4C8 (BioGRID) [PMID 34185411]; H4C9 (BioGRID) [PMID 34185411]; HBA1 (BioGRID) [PMID 34185411]; HBA2 (BioGRID) [PMID 34185411]; HDAC6 (BioGRID) [PMID 35676659]; HLA-A (BioGRID) [PMID 34185411]; HMGA1 (BioGRID) [PMID 34185411]; HNRNPA2B1 (BioGRID) [PMID 34185411]; HNRNPC (BioGRID) [PMID 34185411]; HNRNPF (BioGRID) [PMID 34185411]; HNRNPH1 (BioGRID) [PMID 34185411]; HNRNPK (BioGRID) [PMID 34185411]; HSP90AA1 (BioGRID) [PMID 34185411]; HSP90AB1 (BioGRID) [PMID 34185411]; HSP90AB4P (BioGRID) [PMID 34185411]; HSPA5 (BioGRID) [PMID 34185411]; HSPA6 (BioGRID) [PMID 34185411]; HSPA8 (BioGRID) [PMID 34185411]; HSPA9 (BioGRID) [PMID 34185411]; HSPB1 (BioGRID) [PMID 34185411]; HSPD1 (BioGRID) [PMID 34185411]; IMPDH2 (BioGRID) [PMID 22939629, 34185411]; IRAK3 (IntAct/BioGRID) [PMID 21988832]; ISG15 (BioGRID) [PMID 34185411].
FOLR1 interacts with KIF14 (BioGRID) [PMID 31586073]; KIF23 (BioGRID) [PMID 31586073]; LCLAT1 (BioGRID) [PMID 33961781]; LMNA (BioGRID) [PMID 34185411]; LTB4R2 (IntAct/BioGRID) [PMID 28298427]; LUC7L (BioGRID) [PMID 34185411]; LUC7L2 (BioGRID) [PMID 34185411]; LUC7L3 (BioGRID) [PMID 34185411]; LYN (HPRD) [PMID 10633085]; LYNX1 (IntAct) [PMID 27460145]; MAP4 (BioGRID) [PMID 34185411]; MMGT1 (BioGRID) [PMID 27342126]; MT1X (BioGRID) [PMID 34185411]; MYH9 (BioGRID) [PMID 34185411]; MYL6 (BioGRID) [PMID 34185411]; NADK2 (BioGRID) [PMID 34185411]; NAPA (IntAct) [PMID 28877994]; NAPG (IntAct) [PMID 28877994]; NCAPH2 (IntAct/BioGRID) [PMID 21988832]; NCL (BioGRID) [PMID 34185411]; NOLC1 (BioGRID) [PMID 34185411]; NPM1 (BioGRID) [PMID 34185411]; NUDT21 (BioGRID) [PMID 34185411]; PA2G4 (BioGRID) [PMID 34185411]; PAICS (BioGRID) [PMID 34185411].
FOLR1 interacts with PCBP3 (BioGRID) [PMID 34185411]; PCMT1 (BioGRID) [PMID 34185411]; PFN1 (BioGRID) [PMID 34185411]; PHB1 (BioGRID) [PMID 34185411]; PHB2 (BioGRID) [PMID 34185411]; PHGDH (IntAct/BioGRID) [PMID 28877994, 34185411]; PKM (BioGRID) [PMID 34185411]; PLEC (BioGRID) [PMID 34185411]; PLEKHA7 (IntAct) [PMID 28877994]; PRDX1 (BioGRID) [PMID 34185411]; PRDX2 (BioGRID) [PMID 34185411]; PRDX6 (BioGRID) [PMID 34185411]; PRPF38A (BioGRID) [PMID 34185411]; PRPF38B (BioGRID) [PMID 34185411]; PRPF40A (BioGRID) [PMID 34185411]; PRSS3 (BioGRID) [PMID 34185411]; PRSS3P2 (BioGRID) [PMID 34185411]; PSMB2 (BioGRID) [PMID 22939629]; PUF60 (BioGRID) [PMID 34185411]; RAN (BioGRID) [PMID 34185411]; RARA (BioGRID) [PMID 34185411]; RBBP6 (BioGRID) [PMID 34185411]; RBM25 (BioGRID) [PMID 34185411]; RBM39 (BioGRID) [PMID 34185411]; RBMX (BioGRID) [PMID 34185411].
FOLR1 interacts with RP9 (BioGRID) [PMID 34185411]; RPL10 (BioGRID) [PMID 34185411]; RPL10A (BioGRID) [PMID 34185411]; RPL11 (BioGRID) [PMID 34185411]; RPL12 (BioGRID) [PMID 34185411]; RPL13 (BioGRID) [PMID 34185411]; RPL14 (BioGRID) [PMID 34185411]; RPL15 (BioGRID) [PMID 34185411]; RPL17 (BioGRID) [PMID 34185411]; RPL18 (BioGRID) [PMID 34185411]; RPL18A (BioGRID) [PMID 34185411]; RPL19 (BioGRID) [PMID 34185411]; RPL22 (BioGRID) [PMID 34185411]; RPL23 (BioGRID) [PMID 34185411]; RPL23A (BioGRID) [PMID 34185411]; RPL24 (BioGRID) [PMID 34185411]; RPL26 (BioGRID) [PMID 34185411]; RPL27 (BioGRID) [PMID 34185411]; RPL27A (BioGRID) [PMID 34185411]; RPL28 (BioGRID) [PMID 34185411]; RPL3 (BioGRID) [PMID 34185411]; RPL30 (BioGRID) [PMID 34185411]; RPL31 (BioGRID) [PMID 34185411]; RPL32 (BioGRID) [PMID 34185411]; RPL34 (BioGRID) [PMID 34185411].
FOLR1 interacts with RPL35 (BioGRID) [PMID 34185411]; RPL35A (BioGRID) [PMID 34185411]; RPL36AL (BioGRID) [PMID 34185411]; RPL38 (BioGRID) [PMID 34185411]; RPL39 (BioGRID) [PMID 34185411]; RPL4 (BioGRID) [PMID 34185411]; RPL6 (BioGRID) [PMID 34185411]; RPL7 (BioGRID) [PMID 34185411]; RPL7A (BioGRID) [PMID 34185411]; RPL8 (BioGRID) [PMID 34185411]; RPLP0 (BioGRID) [PMID 34185411]; RPLP2 (BioGRID) [PMID 34185411]; RPN1 (IntAct) [PMID 28877994]; RPRD1B (IntAct) [PMID 28877994]; RPS11 (BioGRID) [PMID 34185411]; RPS12 (BioGRID) [PMID 34185411]; RPS13 (BioGRID) [PMID 34185411]; RPS14 (BioGRID) [PMID 34185411]; RPS15A (BioGRID) [PMID 34185411]; RPS16 (BioGRID) [PMID 34185411]; RPS18 (BioGRID) [PMID 34185411]; RPS2 (BioGRID) [PMID 34185411]; RPS20 (BioGRID) [PMID 34185411]; RPS23 (BioGRID) [PMID 34185411]; RPS25 (BioGRID) [PMID 34185411].
FOLR1 interacts with RPS28 (BioGRID) [PMID 34185411]; RPS29 (BioGRID) [PMID 34185411]; RPS3 (BioGRID) [PMID 34185411]; RPS3A (BioGRID) [PMID 34185411]; RPS4X (BioGRID) [PMID 34185411]; RPS6 (BioGRID) [PMID 34185411]; RPS7 (BioGRID) [PMID 34185411]; RPS8 (BioGRID) [PMID 34185411]; RPS9 (BioGRID) [PMID 34185411]; RPSA (IntAct/BioGRID) [PMID 28877994, 34185411]; RRBP1 (IntAct) [PMID 28877994]; RSPRY1 (IntAct) [PMID 28877994]; RSRC1 (BioGRID) [PMID 34185411]; S100A6 (BioGRID) [PMID 34185411]; SAFB (IntAct) [PMID 28877994]; SDC4 (IntAct) [PMID 28877994]; SEC13 (IntAct) [PMID 28877994]; SEC23A (IntAct) [PMID 28877994]; SEC23B (IntAct) [PMID 28877994]; SEC24C (IntAct) [PMID 28877994]; SEH1L (IntAct) [PMID 28877994]; SEMA7A (IntAct) [PMID 28877994]; SEPHS1 (IntAct) [PMID 28877994]; SEPTIN2 (IntAct) [PMID 28877994]; SEPTIN7 (IntAct) [PMID 28877994].
FOLR1 interacts with SERPINH1 (IntAct/BioGRID) [PMID 28877994, 34185411]; SET (IntAct) [PMID 28877994]; SETD1A (IntAct) [PMID 28877994]; SF1 (IntAct) [PMID 28877994]; SF3B1 (BioGRID) [PMID 34185411]; SFPQ (IntAct) [PMID 28877994]; SGF29 (IntAct) [PMID 28877994]; SGTA (IntAct) [PMID 28877994]; SH3GL1 (IntAct) [PMID 28877994]; SH3KBP1 (IntAct) [PMID 28877994]; SHKBP1 (IntAct) [PMID 28877994]; SIK2 (BioGRID) [PMID 33947818]; SIPA1L3 (IntAct) [PMID 28877994]; SLBP (IntAct) [PMID 28877994]; SLC16A3 (BioGRID) [PMID 34185411]; SLC16A8 (BioGRID) [PMID 34185411]; SLC25A5 (BioGRID) [PMID 34185411]; SLC35F6 (IntAct/BioGRID) [PMID 32296183]; SLC3A2 (BioGRID) [PMID 34185411]; SLC7A5 (BioGRID) [PMID 34185411]; SMN1 (IntAct) [PMID 28877994]; SMN2 (IntAct) [PMID 28877994]; SMTN (IntAct) [PMID 28877994]; SNRNP70 (IntAct/BioGRID) [PMID 28877994, 34185411]; SNRPA (BioGRID) [PMID 34185411].
FOLR1 interacts with SNRPD3 (BioGRID) [PMID 34185411]; SNW1 (IntAct) [PMID 28877994]; SNX9 (IntAct) [PMID 28877994]; SORBS1 (IntAct) [PMID 28877994]; SORBS2 (IntAct) [PMID 28877994]; SPINT1 (IntAct) [PMID 28877994]; SPTAN1 (IntAct) [PMID 28877994]; SPTBN1 (IntAct) [PMID 28877994]; SQSTM1 (IntAct) [PMID 28877994]; SRC (IntAct) [PMID 28877994]; SREK1 (BioGRID) [PMID 34185411]; SRP14 (BioGRID) [PMID 34185411]; SRRM2 (IntAct/BioGRID) [PMID 28877994, 34185411]; SRRT (IntAct) [PMID 28877994]; SRSF1 (BioGRID) [PMID 34185411]; SRSF11 (BioGRID) [PMID 34185411]; SRSF3 (BioGRID) [PMID 34185411]; SRSF6 (BioGRID) [PMID 34185411]; SRSF7 (BioGRID) [PMID 34185411]; SRSF8 (BioGRID) [PMID 34185411]; SSR1 (IntAct) [PMID 28877994]; STOML2 (IntAct) [PMID 28877994]; STON2 (IntAct) [PMID 28877994]; SUB1 (BioGRID) [PMID 34185411]; TAGLN2 (BioGRID) [PMID 34185411].
FOLR1 interacts with TCOF1 (BioGRID) [PMID 34185411]; TCP1 (BioGRID) [PMID 34185411]; TGOLN2 (BioGRID) [PMID 35696571]; TOP1 (BioGRID) [PMID 34185411]; TPM4 (BioGRID) [PMID 34185411]; TRAP1 (BioGRID) [PMID 34185411]; TRIP13 (BioGRID) [PMID 34185411]; TUBA1B (BioGRID) [PMID 34185411]; TUBA4A (BioGRID) [PMID 34185411]; TUBB (BioGRID) [PMID 34185411]; TUBB4B (BioGRID) [PMID 34185411]; TUFM (BioGRID) [PMID 34185411]; U2AF1 (BioGRID) [PMID 34185411]; U2AF2 (BioGRID) [PMID 34185411]; U2SURP (BioGRID) [PMID 34185411]; VIM (BioGRID) [PMID 34185411]; XPNPEP3 (BioGRID) [PMID 34185411]; YWHAZ (BioGRID) [PMID 34185411]; ZCCHC17 (BioGRID) [PMID 34185411].